Organism: Homo sapiens
Source: KEA3, Cheng.KSIN library
Content: kinase-substrate interactions compiled by Cheng and colleagues

Substrates (54):
- ABI2 (abl interactor 2)
- AGGF1 (angiogenic factor with G-patch and FHA domains 1)
- ANKS1A (ankyrin repeat and sterile alpha motif domain containing 1A)
- ASAP3 (ArfGAP with SH3 domain, ankyrin repeat and PH domain 3)
- BMX (BMX non-receptor tyrosine kinase)
- CAMKK1 (calcium/calmodulin dependent protein kinase kinase 1)
- CARHSP1 (calcium regulated heat stable protein 1)
- CBL (Cbl proto-oncogene)
- CC2D1A (coiled-coil and C2 domain containing 1A)
- CCM2 (CCM2 scaffold protein)
- CSDE1 (cold shock domain containing E1)
- CTTN (cortactin)
- DDX4 (DEAD-box helicase 4)
- DGCR8 (DGCR8 microprocessor complex subunit)
- EIF4A3 (eukaryotic translation initiation factor 4A3)
- EIF4ENIF1 (eukaryotic translation initiation factor 4E nuclear import factor 1)
- EIF4H (eukaryotic translation initiation factor 4H)
- ETF1 (eukaryotic translation termination factor 1)
- EXOSC3 (exosome component 3)
- HCLS1 (hematopoietic cell-specific Lyn substrate 1)
- IRF3 (interferon regulatory factor 3)
- LRRFIP1 (LRR binding FLII interacting protein 1)
- MAPK12 (mitogen-activated protein kinase 12)
- MBNL3 (muscleblind like splicing regulator 3)
- MLX (MAX dimerization protein MLX)
- NANOS1 (nanos C2HC-type zinc finger 1)
- NFATC4 (nuclear factor of activated T cells 4)
- NPM1 (nucleophosmin 1)
- NRIP2 (nuclear receptor interacting protein 2)
- NUDT3 (nudix hydrolase 3)
- PAXBP1 (PAX3 and PAX7 binding protein 1)
- PHAX (phosphorylated adaptor for RNA export)
- PRKACA (protein kinase cAMP-activated catalytic subunit alpha)
- PRKACB (protein kinase cAMP-activated catalytic subunit beta)
- PSMC3 (proteasome 26S subunit, ATPase 3)
- RAD23B (RAD23 nucleotide excision repair protein B)
- RNH1 (ribonuclease/angiogenin inhibitor 1)
- RUVBL1 (RuvB like AAA ATPase 1)
- RUVBL2 (RuvB like AAA ATPase 2)
- SAFB2 (scaffold attachment factor B2)
- SART3 (spliceosome associated factor 3, U4/U6 recycling protein)
- SLC4A1AP (solute carrier family 4 member 1 adaptor protein)
- SMAD4 (SMAD family member 4)
- SNUPN (snurportin 1)
- SRA1 (steroid receptor RNA activator 1)
- SRSF1 (serine and arginine rich splicing factor 1)
- SRXN1 (sulfiredoxin 1)
- STIP1 (stress induced phosphoprotein 1)
- STUB1 (STIP1 homology and U-box containing protein 1)
- TIA1 (TIA1 cytotoxic granule associated RNA binding protein)
- TRIM26 (tripartite motif containing 26)
- UHMK1 (U2AF homology motif kinase 1)
- YWHAH (tyrosine 3-monooxygenase/tryptophan 5-monooxygenase activation protein eta)
- ZYX (zyxin)

Kinase: DYRK4 (dual specificity tyrosine phosphorylation regulated kinase 4)
